Organism: Rattus norvegicus
Source: Gene Ontology annotations
Aspect: molecular function
Evidence codes: EXP inferred from experiment; IBA biological aspect of ancestor; IDA direct assay; IEA electronic annotation; IMP mutant phenotype; ISO sequence orthology; ISS sequence or structural similarity; NAS non-traceable author statement; TAS traceable author statement

Genes annotated directly (56):
- Upb1 (beta-ureidopropionase 1): enables, IDA PMID:8449931
- Tnp2 (transition protein 2): enables, IDA PMID:8954887
- Grin2b (glutamate ionotropic receptor NMDA type subunit 2B): enables, IDA PMID:19910922; IEA
- Enpp2 (ectonucleotide pyrophosphatase/phosphodiesterase 2): enables, IDA PMID:21240271; IBA; IEA; ISO
- P2rx2 (purinergic receptor P2X 2): enables, IDA PMID:16190872; IDA PMID:17517890
- Atp7b (ATPase copper transporting beta): enables, IDA PMID:14732483
- App (amyloid beta precursor protein): enables, EXP PMID:22225807
- Mt3 (metallothionein 3): enables, IDA PMID:12058024; ISS; IEA; ISO
- Nos1 (nitric oxide synthase 1): enables, IDA PMID:10954720
- Cpd (carboxypeptidase D): enables, IEA; ISS
- Akap8 (A-kinase anchoring protein 8): enables, IDA PMID:8125992
- P2rx7 (purinergic receptor P2X 7): enables, IDA PMID:17394459
- Sord (sorbitol dehydrogenase): enables, IDA PMID:11306057; IEA; ISO
- Mmp13 (matrix metallopeptidase 13): enables, IDA PMID:8910479; IEA; ISO
- Rps29 (ribosomal protein S29): enables, IEA; ISS; IBA; ISO
- Fnta (farnesyltransferase, CAAX box, subunit alpha): contributes to, IDA PMID:15248757
- Nr3c1 (nuclear receptor subfamily 3, group C, member 1): enables, TAS PMID:15310238; IEA
- Mmp8 (matrix metallopeptidase 8): enables, IMP PMID:16153442; IEA
- Zeb1: enables, TAS PMID:8769566
- Tmem163 (transmembrane protein 163): enables, IDA PMID:21668449; IBA
- Akp3 (alkaline phosphatase 3, intestine, not Mn requiring): enables, IDA PMID:15885097
- Ptms (parathymosin): enables, IDA PMID:1834654; TAS PMID:2759245
- Mefv (MEFV innate immunity regulator, pyrin): enables, NAS PMID:10818206; IEA
- Slfn9 (schlafen family member 9): enables, IDA PMID:29563550
- Nup153 (nucleoporin 153): enables, IDA PMID:19505478
- Rph3a (rabphilin 3A): enables, IDA PMID:10025402
- Pggt1b (protein geranylgeranyltransferase type I subunit beta): contributes to, IDA PMID:15248757 | enables, IDA PMID:14609943
- P2rx4 (purinergic receptor P2X 4): enables, IDA PMID:12819199
- Zng1a (Zn regulated GTPase metalloprotein activator 1A): enables, IBA
- Cdip1 (cell death-inducing p53 target 1): enables, IBA
- Pam (peptidylglycine alpha-amidating monooxygenase): enables, IDA PMID:19604476; ISO
- Rnf4 (ring finger protein 4): enables, IDA PMID:21857666; IEA
- Gch1 (GTP cyclohydrolase 1): enables, IDA PMID:11818540; IDA PMID:15448133; ISO
- Dpys (dihydropyrimidinase): enables, IMP PMID:7626590; IDA PMID:8307005
- Dpp3 (dipeptidylpeptidase 3): enables, IDA PMID:10387075; IEA; ISO
- Ide (insulin degrading enzyme): enables, IMP PMID:15749695; ISS; IEA; ISO
- Rnf112 (ring finger protein 112): enables, NAS PMID:9367872
- Alpi (alkaline phosphatase, intestinal): enables, IDA PMID:15885097; IDA PMID:24076154
- Crip1 (cysteine rich protein 1): enables, TAS PMID:7980439; IBA; ISO; ISS PMID:9126610
- Gata4 (GATA binding protein 4): enables, TAS PMID:11994297; IEA
- Slc11a2 (solute carrier family 11 member 2): enables, IDA PMID:9242408
- Erap1 (endoplasmic reticulum aminopeptidase 1): enables, IMP PMID:10824104; IEA
- Alb (albumin): enables, IDA PMID:540055
- Myt1l (myelin transcription factor 1-like): enables, EXP PMID:10606515; IDA PMID:10606515; IMP PMID:10606515; IEA
- Bkgd (beta-keto-L-gulonate decarboxylase): enables, ISS; IBA; IEA; ISO
- Rabggtb (Rab geranylgeranyltransferase subunit beta): enables, IDA PMID:12620235; IDA PMID:18756270
- S100b (S100 calcium binding protein B): enables, IDA PMID:14621986; IDA PMID:15823027; IEA; ISS; 1 more
- Rnpep (arginyl aminopeptidase): enables, IDA PMID:17142967; NAS PMID:9405297; IEA
- Slu7 (spliceosome associated SLU7): enables, IEA; ISO; ISS PMID:15181151
- Grin2a (glutamate ionotropic receptor NMDA type subunit 2A): enables, IDA PMID:19240037; ISS; IEA
- Mt2 (metallothionein 2): enables, IDA PMID:1438200; ISS
- Timm8a1 (translocase of inner mitochondrial membrane 8A1): enables, IDA PMID:12745081
- Mmel1 (membrane metallo-endopeptidase-like 1): enables, IDA PMID:15294904
- Myo9b (myosin IXb): enables, IDA PMID:7882973
- Adh7 (alcohol dehydrogenase 7 (class IV), mu or sigma polypeptide): enables, IDA PMID:2269340; IEA; IBA
- Shank3 (SH3 and multiple ankyrin repeat domains 3): enables, IDA PMID:16439662

Genes annotated directly: enables, IEA; IBA (7):
- Gda (guanine deaminase)
- Rps29-ps21 (ribosomal protein S29, pseudogene 21)
- Adh6a (alcohol dehydrogenase 6A (class V))
- Rps29-ps19 (ribosomal protein S29, pseudogene 19)
- Polr2sl1 (RNA polymerase II, I and III subunit like 1)
- Adh6 (alcohol dehydrogenase 6 (class V))
- Adh1c (alcohol dehydrogenase 1C (class I), gamma polypeptide)

Genes annotated directly: enables, IEA (505):
Zcchc14, Esrrg, Trim46, Zfp512, Nr1h3, Trim54, LOC134483964, Mib2, Rnf144a, Cul9, Rara, Trim45, Dctd, Trim5, Dtx4, Traf7, Ypel1, Gtf2h2, Marchf1, Fbxo30, Rabggta, Zfp638, LOC134484954, Cpa5, Tll2,
Traf5, Sf3a2, Mmp19, Cryz, Zmat2, Trim40, AABR07072108.1, Herc2, Trim55, Brca1, Cpb2, Zglp1, Zfp385b, Polr1h, Tll1, Dpp3l1, Rabgef1, Neil1, Trim11, Nr4a3, L3mbtl2, Usp5, Cpa3, Spg7, Rxrg,
Tesl2, Ciz1, Anpep, Trim6, Zcchc7, ENSRNOG00000063631, Zswim2, Esr1, Otud7a, Zcchc3, Trim23, Znhit1, Mmp9, Znhit6, Dtx1, Mmp17, Thra, Trim13, Trim66, Cpn1, Nr2e1, Fbxo43, L3mbtl4, Trim65, Matr3-ps2,
Apex2l1, Zfp330, Setmar, Astl, Trim17, L3mbtl1, Ca5a, Zmym5, Setdb1, Churc1, Cxxc1, Lig3, Trim43a, Marchf2, Nr2e3, Gata5, ENSRNOG00000066935, Nbr1, Nanos3, Zcwpw1, Bmp1, Sobp, Oip5, Zfp407, Traf4,
Prkca, Adamts15, Rnf207, Cpxm2, Ttf2, Gatad2b, Ppard, Ark2c, Pter, Nr5a2, Usp22, Wbp4, Aars2, Ca15, Thrb, Usp51, Zswim3, Vat1l, Pgr, Zgrf1, Trps1, Rorc, Mmp7, Vat1, Cpsf4,
Prickle4, Ca13l1, Dtna, Gga2, Trim68, LOC134485743, Marchf6, Trim30c, Zzz3, Sf3a3, Agbl1, Mmp21, Sec23b, Zfp830, AABR07057423.1, Trim2, Agbl2, Afg3l1, Suv39h1, Tada2a, Zcchc2, Cpb1, Ca14, Mmp10, Trhde,
Adamts8, Sf1, Gata3, Ubr3, AABR07001519.1, Ca12, Ca6, Trim62, Nr1i3, Ca3, Dtx2, Matr3, Traf1, LOC134485158, Nanos1, Trim59, Zmym6, L3mbtl3, Mmp27, Map3k1, Trim67, Rnf146, Ltn1, Zswim9, Lhx1,
Trim37, Marchf3, Mmp20, Zfp512b, Zfpl1, Ubr1, Trim9, Pglyrp2, Usp3, Rnf145, Nfxl1, Zmiz1, Ca5b, ENSRNOG00000069830, Marchf4, Nanos2, Rnf31, Nr1h4, Gatad1, Mmp11, Morc2b, Pias1, Zcchc13, LOC134481922, Trim27,
Zmym4, Usp44, Rnf19b, Ppara, Zfand5, Lnpep, Trip12, Tut4, Mmp25, Cpa6, Mmp23, Enpep, Nsmce2, Dytn, Zfhx3, Trim34, Nr2c1, Cpsf4l2, Agbl4, LOC134484073, Rbm4b, Marchf10, Trim16, Zmat4, Apex2,
St18, Top3a, Zswim5, Lin28a, Aopep, Zcwpw2, Prickle1, Zcchc8, Mapda, Zswim1, Nr1h5, Trim35, Hnf4g, Marchf5, Trim47, Upf1, Trafd1, Nfx1, Supt4h1, Nr2f6, Npepps, Traf6, Rnf19a, Rbm20, Tcea3,
LOC120093070, Trim39, Kcmf1, Adamts20, Usp13, Ar, ENSRNOG00000067513, Trim30d, Trim32, Usp20, Aars1, Zswim7, Mmp2, Trim10, Fbxo11, Rnf217, Znfx1, Zmat3, Marchf9, Zcchc10, Adamts1, Rarb, Mib1, Esrra, Ca10,
Zc3hc1, Coq4, Kat7, Zfp385a, Rnf151, Prickle3, Neil3, Cpa4, Nr1d1, Prdm9, Mep1b, Nr1d2, Nr4a2, Usp45, Nr2c2, Morc4, Cpa1, Phc3, Trim31, Blvra, Zswim8, Zfhx2, Ehmt1, Trim71, Ptgr3,
Trim21, Dnajc21, Ypel5, Mpi, Apobec3, Zmat5, Zranb3, Ears2l1, Agbl3, Pdzrn3, Rnf24, Otud7b, Pias4, Phc1, Agbl5, Prickle2, Ehmt2, Ca8, Mid2, Lvrn, Lhx4, Zfand6, Anapc11, Rbx1, Esr2,
Marchf7, Zfp622, Ypel2, Ubr5, Mep1a, LOC120100841, Pias3, Aebp1, Ubr2, Morc1, Cpm, ENSRNOG00000068353, Apobec1, Nr4a1, Pias2, Trip4, Traf3, Rarg, Rnpepl1, Rnf14, Zdbf2, Esrrb, Pglyrp3, Cpxm1, Rorb,
Tcea2, Agtpbp1, Trim58, Mmp15, Mtr, Rnf167, Zfand1, Morc3, LOC120093163, Ca1, Tmem276-zftraf1, Pglyrp4, Nr3c2, Trim7, Rtl4, Lin28b, Pex10, Mmp14, Pex2, Lmcd1, Neil2, Zfand3, Rtl3, Trim3, Dbf4,
Trim36, Gata2, Setdb2, Trim63, Drp2, Tnfaip3, Trim44, Aicda, Nr2f1, Dnpep, Tada2b, LOC134479297, Prkcg, Adamts9, Trim50, Cpe, Nr2f2, Zcrb1, Gata1, Prkn, Cnbp, Zbbx, Atxn7l3, Rnf144b, Ighmbp2,
Trim29, Fbxo40, Zcchc12, Rbm4, Trim14, Dmd, Ca4, Ubr7, Tut7, Srsf7, Trim42, LOC134484302, Srek1ip1, Zfr, Nr5a1, Marchf8, Zfand2b, Utrn, Lhx5, Tesl, Pglyrp1, Nr1i2, Adamts2, Peg10, Mid1,
Rtn4ip1, Ankib1, Tcea1, Zfp385d, Phc2, Nr1h2, Lhx3, Cpz, Zfr2, ENSRNOG00000070428, Afg3l2, Rbbp6, Pole, Hnf4a, Scaper, Trim33, Nr6a1, Marchf11, Rnf7, Gata6, Mbtd1, Zmat1, Ca7, Prkcb, Rnf139,
Mmp28, Hltf, Rora, Trim80, Sirt4, Zcchc9, Zfp385c, Zmym3, Trim41, Ep300, Trim15, Adamts5, Trim26, Eri2, Trim56, Rnf216, Mmp1b, Myt1, Brap, Sqstm1, Vdr, Ubr4, Ca13, Rxrb, Hdac6,
Tesl1, Mmp3, Zftraf1, Usp49, Zfp346, Usp39, Tut1, Zmym2, Ca11, Zfhx4, Zswim6, Polr2k, Siah2, Zcchc24, Mmp24, Pnma3, Recql4, Zfand2a, LOC120099250, Zfp276, Dtnb, Zcchc17, Dnlz, Znhit2, Traf2,
Zfp318, Trim72, Zzef1, Zmiz2, Arih2

Genes annotated directly: enables, ISS; IEA; ISO (16):
- Uba5 (ubiquitin-like modifier activating enzyme 5)
- Tab2 (TGF-beta activated kinase 1/MAP3K7 binding protein 2)
- Lactb2 (lactamase, beta 2)
- S100a5 (S100 calcium binding protein A5)
- Bbox1 (gamma-butyrobetaine hydroxylase 1)
- Sirt5 (sirtuin 5)
- Gtf2b (general transcription factor IIB)
- Alad (aminolevulinate dehydratase)
- Dusp12 (dual specificity phosphatase 12)
- Fntb (farnesyltransferase, CAAX box, subunit beta)
- Pla2g15 (phospholipase A2, group XV)
- Nudt3 (nudix hydrolase 3)
- Dpep1 (dipeptidase 1)
- Kat6a (lysine acetyltransferase 6A)
- Mme (membrane metallo-endopeptidase)
- Sod1 (superoxide dismutase 1)

Genes annotated directly: enables, IEA; ISO (92):
Acer3, Acmsd, Aire, Apip, Arih1, Bhmt, Bhmt2, Birc2, Blm, Ca2, Ca9, Cad, Calb1, Cd4, Cda, Cdadc1, Cdo1, Cpa2, Crebbp, Cxxc5l1, Dhh, Dnajc24, Dnmt1, Enpp5, Eprs1,
Fbxl19, Gcm1, Glo1, Hif1an, Ikzf5, Ins2, Iscu, Kdm1b, Kdm2a, Kdm2b, Kdm5b, Kdm7a, Kmt2a, Kmt2b, Mbd1, Mdm2, Mmp12, Mmp16, Morc2, Msrb1, Mycbp2, Nsd1, Nudt12, Pex12, Phf2,
Pitrm1, Pml, Polr3k, Pparg, Ptpn1, Rag1, Rag2, Rc3h1, Rchy1, Rictor, Rig1, Rnf125, Rxra, S100a6, Samhd1, Sap30l, Sec23a, Sec24b, Sec24d, Sirt3, Ski, Slc39a4, Smad3, Smpd1, Snca,
Snrpc, Suv39h2, Tet1, Tet2, Tet3, Timp1, Trim24, Trim28, Usp33, Zbtb48, Zdhhc20, Zfp593, Zfp711, Zmpste24, Zmynd11, Zmynd8, Zpr1

Genes annotated directly: enables, ISO (53):
Ace, Adam8, Adamts4, Alkbh8, Bmi1, Clip1, Ece1, Egr1, Esco1, Gli2, Hdac4, Hhip, Ikzf4, Kdm4a, Kdm4c, Kdm5a, Kdm5c, Lcn1, Lims1, Msrb2, Msrb3, Nqo2, Nrg1, Nt5e, Pde2a,
Phf5a, Phf8, Pikfyve, Polr1a, Polr1b, Polr2a, Polr3a, Polr3b, Prim1, Primpol, Prm2, Rabif, Rasgrp1, S100a13, Semg1, Sirt2, Siva1, Slc4a8, Smpdl3b, Tab3, Tars1, Thap1, Thap11, Tnfsf10, Tnks,
Zbtb32, Zc3h12a, Zfp326

Genes annotated directly: enables, IBA; IEA; ISO (6):
Ifih1 Chordc1 Qpct Dhx58 Itgb1bp2 Qpctl

Genes annotated directly: enables, ISS; ISO (23):
Ada Asah2 Birc5 Cyld D2hgdh Enpp1 Enpp3 Enpp7 Glra1 Itpr3 Lancl1 Naaladl1 Plscr1 Pola1 Rgn Rnf2 Rnf8 Shh Smpdl3a Timp2 Tk1 Uhrf1 Wt1

Genes annotated directly: enables, ISS (7):
- Adat3 (adenosine deaminase, tRNA-specific 3)
- Hdac10 (histone deacetylase 10)
- Man2a1 (mannosidase, alpha, class 2A, member 1)
- Mt1a (metallothionein 1a)
- Timp3 (TIMP metallopeptidase inhibitor 3)
- Timp4 (TIMP metallopeptidase inhibitor 4)
- Zdhhc15 (zDHHC palmitoyltransferase 15)

Genes annotated directly: enables, IEA; ISS; ISO (10):
Galt, Cxxc4, Zcchc4, Tes, Usp16, Napepld, Cxxc5, Parp1, Siah1, Lta4h

Genes annotated directly: enables, IEA; IBA; ISO (5):
- Polr2l (RNA polymerase II, I and III subunit L)
- Adh4 (alcohol dehydrogenase 4 (class II), pi polypeptide)
- Adh5 (alcohol dehydrogenase 5 (class III), chi polypeptide)
- Sec24c (SEC24 homolog C, COPII component)
- Sec24a (SEC24 homolog A, COPII component)

Genes annotated directly: enables, ISS; IBA; ISO (4):
Czib, Hrg, Hrgl1, Litaf

Shown not to apply (2):
- Ptgr2 (prostaglandin reductase 2): enables, ISS; ISO
- Upb1 : enables, ISO

Complexes and other annotated entities (8):
- Amiloride-sensitive sodium channel complex, alpha-beta-gamma: enables, IDA PMID:9430626
- Collagen type IX trimer: enables, NAS PMID:27897211
- NMDA receptor complex, GluN1-GluN2A: enables, IDA PMID:18184566
- NMDA receptor complex, GluN1-GluN2A-GluN2B: enables, ISS
- NMDA receptor complex, GluN1-GluN2B: enables, NAS PMID:19793963
- NMDA receptor complex, GluN1-GluN2C: enables, IDA PMID:18184566
- NMDA receptor complex, GluN1-GluN2D: enables, IDA PMID:18184566
- Protein geranylgeranyltransferase type II complex: enables, IDA PMID:18399557

GO term: zinc ion binding
Binding to a zinc ion (Zn).
Identifier: GO:0008270
Synonyms: zinc binding; Zn binding
Parent terms: is a transition metal ion binding
